Organism: Homo sapiens
Source: DGIdb

Targets (20):
- CACNA1B (calcium voltage-gated channel subunit alpha1 B): blocker; ChEMBL, TTD
- GRIN1 (glutamate ionotropic receptor NMDA type subunit 1): inhibitor; ChEMBL
- GRIN2A (glutamate ionotropic receptor NMDA type subunit 2A): inhibitor; ChEMBL
- GRIN2B (glutamate ionotropic receptor NMDA type subunit 2B): inhibitor; ChEMBL
- GRIN2C (glutamate ionotropic receptor NMDA type subunit 2C): inhibitor; ChEMBL
- GRIN2D (glutamate ionotropic receptor NMDA type subunit 2D): inhibitor; ChEMBL
- GRIN3A (glutamate ionotropic receptor NMDA type subunit 3A): inhibitor; ChEMBL
- GRIN3B (glutamate ionotropic receptor NMDA type subunit 3B): inhibitor; ChEMBL
- MAOB (monoamine oxidase B): inhibitor; ChEMBL
- SCN10A (sodium voltage-gated channel alpha subunit 10): blocker; ChEMBL
- SCN11A (sodium voltage-gated channel alpha subunit 11): blocker; ChEMBL
- SCN1A (sodium voltage-gated channel alpha subunit 1): blocker; ChEMBL
- SCN2A (sodium voltage-gated channel alpha subunit 2): blocker; ChEMBL
- SCN3A (sodium voltage-gated channel alpha subunit 3): blocker; ChEMBL
- SCN4A (sodium voltage-gated channel alpha subunit 4): blocker; ChEMBL
- SCN5A (sodium voltage-gated channel alpha subunit 5): blocker; ChEMBL
- SCN7A (sodium voltage-gated channel alpha subunit 7): blocker; ChEMBL
- SCN8A (sodium voltage-gated channel alpha subunit 8): blocker; ChEMBL
- SCN9A (sodium voltage-gated channel alpha subunit 9): blocker; ChEMBL
- XK (X-linked Kx blood group antigen, Kell and VPS13A binding protein): TTD

Compound: RALFINAMIDE
